Organism: Mus musculus
Source: Mouse Genome Informatics, Mammalian Phenotype annotations of single-gene genotypes

Genes whose perturbation gives this phenotype (9):
- Rpl27a (ribosomal protein L27A): Rpl27a<Sfa>/Rpl27a<+> PMID:21674502
- Bloc1s2 (biogenesis of lysosomal organelles complex-1, subunit 2): Bloc1s2<tm1Wli>/Bloc1s2<tm1Wli> PMID:27719760
- Ang (angiogenin, ribonuclease, RNase A family, 5): Ang<tm1Dats>/Ang<tm1Dats> PMID:27518564
- Ociad1 (OCIA domain containing 1): Ociad1<tm1.1Msin>/Ociad1<tm1.1Msin> PMID:30952670
- Phf19 (PHD finger protein 19): Phf19<tm1.1Ldc>/Phf19<tm1.1Ldc> PMID:32821835
- Matn4 (matrilin 4): Matn4<tm1.1Asz>/Matn4<tm1.1Asz> PMID:27573814
- Spi1 (Spi-1 proto-oncogene): Spi1<tm4.1Dgt>/Spi1<tm4.1Dgt> PMID:23395001
- Babam1 (BRISC and BRCA1 A complex member 1): Babam1<Gt(IST11207B9)Tigm>/Babam1<Gt(IST11207B9)Tigm> PMID:25636339
- Gt(ROSA)26Sor (gene trap ROSA 26, Philippe Soriano): Gt(ROSA)26Sor<tm2(H1/tetO-RNAi:Kdm1a)Arte>/Gt(ROSA)26Sor<+> PMID:22699452

Phenotype: increased hematopoietic stem cell proliferation
increase in the expansion rate of a hematopoietic stem cell population by cell division
Identifier: MP:0011902
Synonyms: increased haematopoietic progenitor cell proliferation; increased haematopoietic stem cell proliferation; increased haemopoietic progenitor cell proliferation; increased hematopoietic progenitor cell proliferation; increased hemopoietic progenitor cell proliferation; increased HSC proliferation
Parent terms: is a increased cell proliferation; is a abnormal hematopoietic stem cell proliferation
